Organism: Homo sapiens
Source: DisGeNET, curated associations
Class: Disease or Syndrome

Associated genes (6):
- CRH (corticotropin releasing hormone): score 0.30; CTD; 1 papers
- HSD17B4 (hydroxysteroid 17-beta dehydrogenase 4): score 0.30; CTD; 1 papers
- POMC (proopiomelanocortin): score 0.30; CTD; 20 papers
- TSC1 (TSC complex subunit 1): score 0.30; CTD; 1 papers
- TSC2 (TSC complex subunit 2): score 0.30; CTD; 1 papers
- UPB1 (beta-ureidopropionase 1): score 0.30; CTD; 1 papers

Disease: Jackknife Seizures
UMLS: C0553558
